Infertility, Male (part 2 of 3)
Homo sapiens, Harmonizome dataset CTD Gene-Disease Associations

Link: http://ctdbase.org/detail.go?type=disease&acc=MESH:D007248
Set type: disease
Association: gene-disease associations by manual literature curation
Measurement: association by literature curation

Genes, continued:
ALS2, AZGP1, CDH5, SRSF3, PUF60, PCOLCE, IRF6, POLR2D, PPP1CB, TYROBP, CEBPG, DDAH1, GPD2, FGF9, SREBF2, EIF5A, GUCY1A1, THRSP, INMT, AFF4, USP14, CREG1, ADAM8, OLFM1, NME4,
PPP3R1, SERTAD1, IL17RB, TACSTD2, ALDH9A1, RPN2, EIF4B, PHLDA2, POLE2, MAP3K8, RCAN1, NFIB, APBB1, AP3M1, S100A14, TMX1, FAM110B, TCEAL8, GNG12, TRMT1, POLD2, DIABLO, MDH1, CEACAM1, EMP2,
HSD17B11, HDAC4, CAVIN3, RPL31, RHEB, CDKN2D, BMF, FNBP1, P2RY1, RBBP8, ARF1, MYO5A, HSD3B2, LY6G6C, MIR193A, DCTN3, MRPS23, GET3, ERLIN2, ZBTB46, TYW2, MCM3AP, FGF21, PHACTR2, DLGAP4,
MAP1A, NACA, CHCHD3, EPHA7, CD99L2, AHCTF1, MTFR1, LIMS1, MOXD1, SYTL2, PADI2, PPP4R3B, SH3BGRL3, CRLS1, UIMC1, LRR1, DDX18, LAMTOR2, AKR7A3, NCOA1, GSDME, RASGRP1, ALDH3B1, IFIH1, PMEPA1,
ASL, LGALS8, ETFA, PSMC6, FDX1, TMT1A, FCGR2A, SYK, GZMA, CAPRIN1, ATP2B2, NR0B1, HIVEP1, CISH, LAMC2, AKR1B10, G0S2, CSF3, PECR, ACSS2, TGFB1I1, GNA13, AGO2, TSC1, STEAP4,
SPRR1A, MEF2A, CLDN7, HSPB6, SERBP1, DUSP8, TNNC1, GSTM4, SPART, PSMD13, GFM1, KLK8, CTBP1, STT3A, MRPL49, IPO5, CCNO, KIF18B, UCHL5, NPEPPS, RBP7, TLN1, SLC35B1, DDOST, SEPTIN9,
ZIC1, TIMM13, PRRC2C, ZEB1, MEF2C, SLC2A5, TGIF1, GLIPR1, AQP7, CCN3, CTF1, ACAA1, DBF4, CMBL, NNT, ALOX12, SRSF5, CLDN5, THBS2, RPL23, NFIC, WWP2, RNF126, XAB2, NOX4,
MRPS27, CDC23, LUZP1, PAX5, POLR2J, PCBP3, MRPS31, PRPF38A, PPP3CA, PLA2G7, ACSL3, ANAPC5, SMARCC1, SERINC1, TCF21, PARG, FAF1, STAG1, WAS, CEP57, RUVBL2, PNKD, UBE2K, LFNG, NR2C1,
MFAP2, SEC23B, TMEM176A, SMN1, MAX, RERG, MYH14, PGC, COPE, TAPBP, NFKBIE, BASP1, CCNC, ELL2, EIF1, DUSP2, PROS1, NREP, MRPS21, SETD3, OPRM1, ATRX, KIF23, AGXT, SLC4A1,
ALDH5A1, CAV2, ALDH1L1, UBB, DNAJA2, TTC3, KIF22, DLAT, BCL10, HAGH, XRCC2, ADIPOR1, SSRP1, GPC4, MUC4, SEC14L2, ANP32B, RPL9, NIPSNAP1, CENPH, PFDN5, CA4, RGL1, TMEM176B, AGTRAP,
BOP1, P2RY6, SNRPA, IL9, TIFA, ABHD6, BLVRA, NPDC1, MYCBP, PEF1, WBP2, PINX1, CNOT12, AP2A1, ALG9, TSN, LANCL2, NEUROD2, SNAI3, LRRC56, ZDHHC5, TMEM144, TIMM17B, ARPC3, CD72,
FBN1, HEXB, LTA, ITGAX, NT5DC2, CHI3L1, SLC13A3, FSTL1, CHAF1A, CHAF1B, KCNJ8, CS, RPS27L, SRGN, F10, PTPN1, GRIN2B, NCF1, PPT1, HOXA5, HCRT, PALMD, ATP5ME, SMARCE1, NUMA1,
INTS6, SLC44A4, COQ3, PDLIM4, NECTIN2, PLIN1, TREM2, ATP5MG, RPS12, KCNAB1, PTPRN2, NDUFV1, TSPAN4, GIPC1, NRG1, NBN, COL12A1, LXN, RAMP2, NME2, SLC25A10, ILK, PDPK1, VDAC2, IFIT1,
PROC, FLT1, CALM3, ANP32A, SLCO2A1, BDH1, SERPIND1, LOXL1, RHOC, TRAF6, FANCD2, LAMC1, FOXQ1, ERGIC3, MPDU1, SNRPD3, SNRPD2, BCL2L12, ACSBG1, SNAPC5, CHAD, CHIA, PSTPIP1, NUDT18, SH3RF2,
PPP1R8, DDX42, TUBA3C, SLAMF9, ELOB, MPPED2, MMD2, RAB27A, FAM20C, NDUFA13, PPP2R1B, HSPB7, CSPG4, MXD3, CAPZB, CREB5, CD3G, PKP4, DHX58, DDB1, RPS14, RPL21, GAL, PHYH, MED1,
NOCT, SPON2, C9, GOT2, ABI3, SSNA1, SLC22A6, FGFR2, ATP5F1C, RASA3, WIF1, SH3GLB1, PCP4, ZBP1, MALT1, GNA14, GMDS, TIMP4, DLG4, PAIP1, PAPSS1, TCF7, TNFSF13, BAZ1B, OAS2,
CLIP4, LAMA1, SEPHS1, CD83, HERPUD1, PECAM1, IHH, SLC34A2, AHSG, SAA3P, MX2, CROT, SSTR2, CYP2S1, LAMA5, SULT1B1, MACROH2A2, PHF20, STRAP, PLRG1, PRPF3, PRPF4, DDX4, GEMIN2, EIF3F,
DDX56, MAST4, SGCG, STX8, LSM7, RNF113A, ARHGAP19, USP48, VGLL4, MMP7, PTGER4, ALPI, PPIF, CDH11, RACK1, H3-3B, PAFAH1B1, ITIH3, IER5, CSRP2, E2F2, SMC2, PTPN12, ETHE1, SSX2IP,
GTF2H1, LHX2, MSRA, NUP155, POLR3K, KNL1, LRPAP1, KPNA4, SF1, GALNT10, UPF3B, PALS2, NPTX2, BMP5, SERPINF2, BACH2, SHISA2, FCGRT, TIAM1, COQ10B, NDUFS5, GCAT, GPATCH4, ZMYND8, CLOCK,
FOXC1, DUSP3, TAT, CCL17, OGT, IGFALS, SLC5A1, PTHLH, ATF6, OPA1, COL14A1, TUBA8, CDCA7L, NHERF2, PIK3C2A, PELO, NPAS2, ACAD9, POLR1B, EPHB2, NF2, EHD1, FNTB, DAD1, LY6D,
PDCD6IP, IL11, LHPP, SNRNP200, DDX25, DHH, SH3GLB2, MRPS16, NEK7, PAFAH1B2, MYO9A, TUB, NPRL3, HYAL2, TNFRSF18, C1QTNF6, TCF19, NQO2, FDXR, RPS6, ATP6V1E2, MIR342, PLEKHJ1, PRSS8, TBXAS1,
TOB1, EEF2K, LPCAT1, CDC42EP3, BEX3, BAIAP2L1, PMM1, ITPKA, COMTD1, CDC27, PLA2G1B, ANK1, KDM5B, ACVRL1, SFTPD, PCYOX1, FGD4, CARD10, ELF1, TOLLIP, SLC9A3, MYOG, RAB32, DPP3, GPX7,
CLEC10A, FKBP1A, FAT1, TRADD, BARD1, PRKAA2, PAICS, IL7, CPS1, PPP1R13L, ETFRF1, SH2D4A, CERS4, MRPS25, NIPSNAP2, NIFK, MGAT3, GPAT4, HERPUD2, QTRT1, MED27, CDC16, ACOT8, RABEP1, BRMS1,
CMKLR1, ADAM10, ENTPD2, ENTPD1, PSMD8, GALK1, CDC14B, CENPN, CAP2, DTNA, TRA2A, NDUFA3, RPL13A, MT-ATP6, PPP1R1A, UGT1A7, CXXC5, COLEC12, OSBPL1A, NCALD, TRIM63, CYP3A7, SNRK, TSPAN7, TFF2,
RAD18, USP1, SDF2L1, PAWR, XPC, SMAD1, MT1E, GRIA2, POLA1, ANLN, PC, PAM, ERCC2, PSMA4, NRAS, SLC6A9, HTR3A, PDK1, MARCO, SERPINB8, APEH, SLC25A30, NCOA7, EPHA1, PDCD4,
ENDOD1, NOP58, MMP11, ARL4D, TAX1BP3, POLQ, ADRM1, NDUFA5, VAMP2, PSD3, PDYN, CX3CL1, RALGDS, IRF8, GMPS, PCP4L1, CD86, ZFYVE21, ADAM22, CREB3, CRELD1, PGGT1B, SIRT5, HAP1, ARPC5,
KYAT3, UBE2R2, CIB1, DERL2, ABHD14A, SNX4, SNRPE, THOC1, NUP35, CYP51A1, DPP4, SERPINA3, PIH1D1, IL4R, OSMR, PTGER2, PPARGC1B, PTPRC, FBXW11, STARD3, NDC80, HPS6, SLK, YBX3, LRP5,
POLD4, AVPI1, TRIM24, RAB8B, CSNK2B, TRAF3, DYRK2, ZAP70, CTPS1, SEMA5A, TM4SF4, MAPRE1, TARS1, HINT1, COX7B, RHOBTB1, S1PR3, STIL, ST3GAL6, C6, BZW1, ADAM17, LCK, GNAI1, INSIG2,
DNAJA1, CHST6, B3GAT1, HOXA13, POU4F2, GAMT, CPXM1, CDK20, LUC7L, DHX15, DSN1, RND2, IFI16, COL5A1, SLC8A1, DBNDD2, FARSA, NDUFB7, GALR1, SLC39A14, MCOLN1, CA3, ARHGEF18, NIBAN2, MNT,
PKDCC, SOX7, VPS41, ARF5, TEK, ADAR, CSN2, METTL1, LDB2, AP1S1, MLXIPL, KNTC1, CARHSP1, DLL1, RABGGTB, CUX1, GRK3, NTSR1, CD82, PGM3, FLOT1, LGALS2, VAMP8, TEF, MPEG1,
YARS1, PIGR, IRF3, ARF4, NDUFAB1, RBMS1, ARAF, CXCL13, ABCG5, NAP1L1, NOL3, UCP3, FKBP1B, KCTD12, HOPX, TMED2, SMAD6, TANK, DNAJA4, COX17, SARDH, HMGCL, IMPA1, GSPT1, DLK1,
HJURP, RPL22, CCNG2, HBP1, COL11A1, TNNI3, HOMER1, RUNX1, SLC1A4, MIR205, CSHL1, SKA3, PGPEP1, ERH, TP53I11, B9D1, TMED4, MRPS28, PCIF1, FZD9, TMX4, ORMDL3, DNAJA3, MYO1C, WRAP53,
DR1, ATP8B2, FERMT1, NDUFA9, FBXO3, NRAP, RUNDC3B, PLIN3, XPNPEP1, LYRM2, SMPDL3B, DYNC2I2, MIA, TMEM38A, OPCML, STK24, MIS18BP1, SF3B4, MLX, MDC1, NR5A2, HSPA1L, SMAD4, ARRDC3, TNFRSF9,
OSGIN1, HNRNPA2B1, LTB, FUBP1, CD28, PLEKHF1, TFDP2, RIGI, MID1IP1, ARRDC2, SLC25A3, GAA, SLC26A2, ALDH4A1, LTC4S, ACOT7, SUMO1, NSF, CRH, CYP24A1, UGT2B15, EHHADH, LRP1, RASD1, LIFR,
NFYB, COX6A2, PLAA, RPA1, APOH, CAVIN2, NOP56, GGH, ETV4, C1R, RDH11, NUDT7, PRKAB1, DDT, ENPP3, NTRK3, SYNJ2, SMARCA2, MSX2, SACS, RPL17, L1CAM, PPM1A, SLC6A4, CDC42EP1,
CD27, GATAD1, HNRNPM, KLF1, DGCR8, TMEM107, REC8, ARHGAP45, EXOSC5, CSPP1, NDUFAF1, MDN1, SPDEF, DCLRE1C, GABARAP, FTSJ1, TTC9, CDC73, DBNL, HLA-DRB5, PKN2, GANAB, TNFAIP1, NUDT5, LMO2,
PID1, CEP68, SPSB2, AP1B1, SERTAD4, CREBZF, HUS1, HBG1, PGAM1, DMAC2L, GULOP, CYFIP2, TMEM37, MAT1A, CHRNA3, SIAH2, H4C3, DKK3, CSF2RB, KRT10, FLNC, EI24, EIF2S2, CCT6A, PSIP1,
CACNA1A, HES6, CYB5R3, AGTR2, CYC1, CYP21A2, SNAPC4, TMEM150C, TULP2, SMG6, INPP5J, BCAP31, XKR8, RCCD1, PPP1R42, TYW3, SPRR2D, FAM149B1, TTC23, SLC7A6, TPD52L2, GALNS, CEBPZ, CHAC2, MYL12A,
TWF1, ARMCX2, RNF146, MEIG1, HOXB6, MYL4, LARP7, SLC25A45, CD5, SRR, REG3G, BBS2, NDUFC2, ABHD12, LYPLAL1, ITGB4, IL15, UPP1, VMP1, NSD2, HNRNPA3, MAPK6, RPL3, FXYD5, RBM39,
PLPP1, KNSTRN, TTN, PSMC1, HPCAL1, IMPDH2, MEOX2, SERPINB11, PDE5A, ALDH1A2, ACSL4, LPIN1, VCAN, DRD2, KCNE1, CDC34, GART, ATAD2, FBP2, ARNT2, FZD1, DDR1, FGL2, C1QB, NDRG2,
CYP2D6, DENND2B, SORBS3, CDC42EP2, MXRA7, TRAK1, EBPL, SSB, ATRNL1, NEDD8, CCNDBP1, CLEC4D, MIA2, STK38L, TCEA2, CHFR, CLIC3, ARIH2, RAB3IL1, SLC24A3, ARHGEF6, CD22, IDH3G, POLR1H, RNF138,
COQ7, COPZ2, VARS1, SNRNP25, SAMM50, HASPIN, IARS1, CCDC88A, RCOR3, NUCB1, NADK, RGS16, SDC1, SLC6A2, TBX3, RIPK2, SERPINA6, GARS1, AK3, EIF3A, SP3, CRK, CA12, SFXN1, OPRL1,
E2F7, FIGNL1, DTL, RUNX3, GLI2, GPSM2, BAZ1A, SLC22A1, MIR125A, PTK7, KDM4A, ART1, MTX1, FOXE1, RSPRY1, EXOSC3, EIF3K, RTEL1, EMC6, TRUB2, ARHGDIG, NAGPA, AATF, YIPF1, TAP1,
IL6R, CD40LG, ITGAE, CPEB1, RALBP1, SIPA1L2, RAPGEF3, MRPL13, GAR1, ITM2C, LHFPL2, PTGES3, PSMD2, MGAT1, PURB, PIAS2, SLC25A24, ECHDC2, SPR, GDE1, CBLC, TTC39C, ROBO4, NETO2, GOLGA2,
DNAJC7, SLC25A11, CUL5, MEOX1, RPL18, SSBP2, PSME2, DDX3Y, SRP72, EFNB3, C3AR1, NOTCH3, FANCI, CCL19, TNFRSF25, RAP1A, AGRN, TWIST1, NET1, MPG, RPS3A, ZEB2, DDIT4L, CADM1, LBP,
FOLR1, RHOB, GZMB, PRKAR2B, WWOX, NOTCH2, CALU, STK11, IFI27, TSHR, MAP3K7, TTPA, PER3, CORO1A, CARS1, SPSB1, SLCO4A1, STK39, PCSK1, HMGB3, AVIL, NRIP3, PNPO, XIST, SSR2,
TMED3, KLF3, GNA11, ATP6V0A1, PDCL3, AKTIP, CELSR1, FOXO4, PGM2, RAMP3, MTA1, ECHDC1, COXFA4, ARSA, DNAJC1, GYPC, SLMAP, TNRC6B, FNBP4, ATP6V0E2, PEX3, RERE, RPL19, C1QTNF4, PHLDB2,
LDB3, AKR1C2, FGF7, HOXD8, RUFY1, RPP21, MIR206, OTOF, UPK1B, GGA3, FUBP3, MRPS17, COPS3, NPY1R, DNTT, PHOSPHO2, TMEM186, QSOX1, TARBP2, CDC26, HIC2, TSFM, COPZ1, ETFB, ZDHHC6,
E4F1, MBNL2, BBS1, JAGN1, TLR6, PABPC1, MRPL37, THOC3, THOC5, XKR5, IFNGR2, GM2A, BEND5, SLC22A8, TP63, FKBP10, CLINT1, GDI2, CRADD, CD5L, RPL4, TAF9, PCF11, MXD4, INPP5D,
TTF2, RPL35A, STRBP, IKZF1, SP4, EIF1AX, FBLIM1, HIPK1, CHGB, BACE2, ARAP2, PPP1R15B, PPP2R5A, GOLM1, PLEKHA2, RFC5, HMMR, HIGD1A, FBN2, ETV5, RPLP0, NR1H2, MBL2, LIPG, HDC,
PPP2R1A, MYH9, NPPA, ZNF180, CMPK1, EREG, CCR5, AZIN1, DCK, KRT7, INCENP, CACNA1C, DHFR, LIPC, NKX2-1, FAABTP, MIOX, RPL27, PDSS1, GAS2L3, EEIG1, BCL2L13, FCHSD2, SOSTDC1, WWP1,
MYADM, GLG1, H2AZ2, GP1BB, GNG7, PRPF8, PPFIBP2, SNX16, MC2R, SLC43A1, IGF2BP3, CAMK1D, CACNB3, GFI1, SLC15A4, HYAL1, EHD2, MOCS1, ASF1A, HECA, RNF14, TAOK1, SCARA5, SNRPN, IL12RB2,
PLEKHA1, APOBEC1, DVL1, SCAMP5, SEMA4D, ODAD4, MPHOSPH10, CPXM2, HS6ST1, DCTN2, SRRT, ANKRD13C-DT, CSNK1G3, CLPS, ZMYND10, RASL12, CDC14A, POLL, SH3GL1, BRF1, NEUROG3, LIN37, CYB561D1, STRA13, TXLNA,
PPIL2, SF3A2, RNF181, SNUPN, AHSP, UBE2F, DOLPP1, TP53I3, KYAT1, RAD51C, DPYSL2, GRPEL1, PRODH, ASPA, MSN, KPNB1, RETSAT, PPM1D, PALLD, TFAM, SULT1E1, PLCB1, PRMT2, PFKL, CYP2C18,
PRKACB, TP53INP1, DIO3, SFTPC, CNN3, VTN, PTPRD, TLR9, NEBL, FBL, ART3, GDI1, CHCHD6, DIAPH3, RFC1, UQCR11, SAR1A, UAP1, NXF1, GALNT7, PABPN1, NDUFB8, LGALS4, NOVA1, TNFSF14,
HOMER2, CCRL2, PLEKHO1, PPP2R5E, RRAGD, CCNT2, HSPA6, AKR1C3, BAMBI, SLC39A4, KL, MT1X, CCK, LRRC26, VPS28, ACOT13, FCRLA, GARNL3, WNT7B, MKRN2, MAP3K10, SCML2, SAP30BP, ACTR1B, RNF39,
PHF5A, DDX28, DYNC2H1, FBXW2, TSEN15, TMEM59L, REXO4, AMZ2, BAZ2A, LZTS2, SLC35A1, MCRIP2, BEX2, SFRP4, GGPS1, RNF19B, PIN1, TLCD1, RBX1, KIF14, EEF1B2, NPR2, CIT, TSC22D2, RFTN1,
PLEKHB1, MATK, LMO4, NELL2, SMOC1, SUB1, ING1, SH2B3, MT-ND1, SRPK1, RPS4X, TMEM106B, HTRA3, PLCG1, TXNL1, RFC4, AS3MT, TDO2, SELENOW, UMPS, BCAR1, CAMK4, AKR1C1, SKP2, NR4A3,
PLPP3, AIF1, LYZ, RYR2, ADCYAP1, PHEX, FOXN3, MTCH2, TIAL1, IFI35, SRSF11, ITGB7, CLYBL, PDGFRL, EPN2, GEMIN4, CLN8, EPS15, BSPRY, PRPS2, PBX2, NMU, TIMM8B, SLC44A1, STK4,
RBM5, ATP1B2, RPLP1, DEGS1, MUTYH, RPS11, TLE1, PDE1A, SASH1, CMA1, USP3, PHF20L1, KIF27, MEIOB, NT5DC3, TPTE, PAPOLB, IL33R, RGS5, KIFC1, PTGIS, FHIT, EFEMP1, P2RY2, POLD1,
TUBA4A, ATG5, ROS1, KCTD10, ANAPC7, CTSV, ZFAND2B, SECISBP2L, SCGB2A2, EIF4E3, WDR75, UTP11, NAP1L4, SSU72, IL17A, SCAF4, HBS1L, CEP152, RAE1, CMKLR2, TBP, PLPP6, MRPL34, H2AC20, MRPL11,
PHF7, TMEM205, TAF6, RP9, EFTUD2, PRR7, PXDC1, TMPRSS4, ADPRHL1, FKBP9, USP8, TNFSF11, PDK3, WNT2, CDC37, RAPGEF2, RBM24, MRAP, ITM2B, ZMIZ1, DPT, UBFD1, LMNB2, CYP46A1, PRP4K,
GABPB1, CTNND2, PTBP3, UQCRB, MMP16, CKAP2L, GMPPB, STK38, NPTX1, TRA2B, SP7, NCF4, PLXDC2, PTPRR, RBBP7, MT-CYB, SEMA3B, NTHL1, VASN, TGFBR1, RBM3, NTRK1, USP2, MAOB, SRD5A2,
PDXK, CAMK2D, TMPRSS2, ADCY9, FXR1, PLD3, DOCK8, SRSF10, KIF3A, KLF7, UBE3A, DSCC1, AQP2, MYBBP1A, CALML4, TRIM28, ABHD3, PCYT1A, MST1, SDHC, BPTF, SMTN, CRYAA, COL15A1, FOXJ1,
TMEM140, MAGED2, SLC3A1, CYP4A11, ERN1, TENT5C, SERPINA10, FGFBP1, ADD1, HAT1, USP7, DYNC1I2, REG1A, AFF3, PLEKHF2, ALKBH7, MIR183, MIR34B, LRRC41, TRDMT1, LST1, PIN4, NUP133, TCF15, SGTA,
NUP50, NIPSNAP3A, ELL, ESS2, SNX27, ATP6V1G1, TMPRSS3, PLA2G2D, RMND1, DOCK1, ANKMY2, TWSG1, UBE2G2, FCF1, FAM120B, SYTL4, RTN2, ADCK2, CTR9, PIGW, AZI2, GAPVD1, MAPKAP1, ENY2, CNTFR,
MYD88, P2RX7, FBLN1, IRAK1, SRM, PIK3CD, CCR7, SKA1, PSMD11, CDK2AP2, CTCF, GLRX3, GRK6, RAP1GAP, ME3, EXOSC8, ATP5MF, COL5A3, LRIG1, AIFM2, TUBB4B, ZDHHC2, FILIP1L, SELPLG, WNT11,
ELOVL1, BCL11A, HMGN1, EPHA2, CALB1, ERCC4, NOX1, TRAF1, WIPI1, PRKN, TNFRSF19, ZC3H10, SLC26A10P, ALG1, SPZ1, HEPACAM, TCP11, QPCTL, RXRA, NCOA3, PRKG1, DHRS4, CYP27B1, STC1, FABP2,
TRPC6, FOXA2, PLAGL1, CES3, HHEX, APCS, MAL, RSRC2, SLC31A2, EFHD2, CSRNP1, MAN2A1, SULT2B1, BAG2, LPXN, PUS1, CD81, SEC31A, LPP, ITIH2, RAPH1, PARP14, G2E3, TNFRSF8, SFXN2,
MCCC2, AKAP13, MPST, TGOLN2, PLEKHA6, CAVIN1, MIR15B, WAPL, STAMBP, PRPF6, GTF3A, GRM6, MCOLN3, CYTL1, SYNGR3, CANT1, B3GALNT2, SNX3, CCL4, CDC123, MIR222, TANC2, VWA5A, COMMD1, ARL2BP,
POLR3E, MKRN1, ZNF367, MEPCE, SH2D3C, PTPN9, EIF3E, CBR4, CENPO, SURF6, TUBG2, HMGN5, SAV1, MYBPC2, STARD8, CELA3B, NPPB, NCAPG, ABCD3, MALAT1, F11, ADAM19, CLMN, SLC25A33, PRPH,
WDR1, CKAP4, PXMP2, HDAC6, TCF12, GALNT1, NRGN, MAP2K7, MYO1E, RASSF4, FBXO9, CPNE8, SRF, NRN1, PYCR1, NARS1, GNAI3, TOR3A, CBFB, SELENOM, SLC7A1, OGDH, TGM1, TNFSF9, POSTN,
PSMC5, TALDO1, ATR, AVPR1A, CHRM3, SLC22A5, CHMP4B, NSD3, ZHX1, ADM2, MIR27B, GZMK, RPL29, PDXP, SYNGR2, CHCHD2, RSF1, CYP27A1, MIR15A, NEGR1, PTRH2, KLHL9, SWAP70, TM2D1, CMTM8,
WDR45B, PTGDR, MAN2B2, CCDC28B, AMDHD2, NTNG2, OGFOD1, POLR1C, SNRNP70, RBPMS2, TERF1, RLN1, TNS4, HDHD2, KHSRP, CPT1C, PDIA2, PRMT6, TMEM147, SNRPF, PLCXD1, WDR31, PAK4, CDK8, GOLPH3,
NLK, MTMR11, SYT13, NSMCE4A, MGAT4B, HTATSF1, CFH, SLC6A6, ZMAT3, MECP2, PDE2A, ST14, ZBTB10, BMI1, PEA15, CALCRL, BTF3, PRDM1, DNAJB11, RPL32, PRICKLE1, SLC25A13, C1QC, PAH, AXL,
ERCC6, NUP153, F12, CKLF, HMGN3, HIBADH, GPLD1, OGN, CAMP, IKBKE, SERP1, CUL3, PNPLA8, YAP1, YIPF6, ENTPD6, MAGOHB, SHD, IFI27L2, TLE6, SERHL, COMMD9, ACTC1, SNX11, PITRM1,
DRG2, IYD, HLA-A, EMD, UBAC1, ERCC8, IGHG1, GLOD4, S100A16, SV2A, RGS11, CUEDC2, MATN3, DHPS, TM9SF3, NDUFA12, CSPG5, ACTR1A, GABPB2, NONO, ZNF292, FAM171B, MAP4K2, TAF5L, AP3S1,
TWIST2, CABIN1, RAC3, CA14, RAB25, PLEKHB2, MOCS2, KLRK1, CTRL, IPO11, CPNE1, LCMT2, MAK, RASAL1, METTL6, DOK1, TMEM42, ZMYM2, RRP9, MARCHF5, MICAL1, ECE1, AK4, ERP29, MAFG,
PAX6, GLUD1, CADPS2, ACTN4, VSNL1, HNRNPAB, PDPN, RANGAP1, COX6A1, CBX3, SLC6A12, UBQLN1, NEK6, SDHB, DBT, FGF8, LATS2, NUDT4, SRSF7, ATP6V1B2, COX6B1, PAK2, MEX3B, C2, NGEF,
RAB30, CNR2, ATP7A, PLOD2, XPA, BCAT1, RBL1, DRD1, VDR, ITGA1, CPEB2, ABLIM1, N4BP2L1, SOS1, STRA6, NEIL3, RHBG, F13A1, AGPAT3, ARID5B, TPMT, CCT7, ADHFE1, ADAMTS5, HLF,
PSMA6, PRKCI, CCR4, SLC41A2, ACSS3, MPHOSPH9, TFAP4, POC1A, PABIR2, ISLR, BRD7, KCNK3, PLA2G4C, TRIM26, CHRM2, TMEM86A, UBR7, ALG13, ELMOD3, SECISBP2, FGF6, UBASH3B, EFS, MYO1F, RASSF8,
MOGAT2, TRAF3IP2, FN3K, PRPF31, SUMO2, FGGY, USP47, BCCIP, DIP2C, ABAT, SETMAR, EPDR1, STARD10, AGPAT5, EIF1AY, SMS, SMARCAL1, PIGQ, HOXC6, UACA, PRSS16, CLDN15, ILF3, JMJD6, ANXA7,
PYGB, WWTR1, CRYL1, DUSP14, P4HA2, PZP, SPINK1, CDC7, RPS10, CCR6, ESCO2, TNFRSF11A, SUCLG2, IFNA4, SPRR2B, UBAC2, HESX1, SLC7A14, ZCCHC17, MTRF1, NRBP1, EIF3G, ACTR8, REL, IDH2,
MOSPD3, HOXC9, YJU2, TCF20, COMMD2, OGFR, HLA-DMB, DONSON, WDR19, MOG, SNED1, PKIG, ODF2, TCIRG1, LAIR1, RARS1, NSL1, PLSCR2, TRIP6, TM9SF2, ACVR2A, PDCD6, DAZAP2, TEX30, RBM38,
CAB39L, ABCA6, NAPG, RAB2A, PPP2R3A, NXT1, FBXO2, MYEF2, AP1M2, CLSTN2, TMT1B, SYBU, INPPL1, FOXL2, SEC61G, U2AF1, ANXA13, PRR13, TOM1, MRPL33, RBM47, OPN3, MYOCD, RNF144A, TEX261,
FASTKD2, TSPAN3, RAB38, IKBIP, PIP5K1A, SH3KBP1, BSCL2, APOM, LSR, ECM1, DHODH, SMO, CX3CR1, MTHFD1L, PKP2, LY86, GAS5, CLGN, RECQL4, ELOVL3, RRS1, OLR1, F7, DUSP4, SKIL,
PDP1, C8B, LTA4H, PRKD3, DAPK3, TSKU, GRINA, SULF1, ATP5F1D, PDCD5, APRT, IL10RB, ARRB1, TOMM20, BCR, NISCH, HEPH, H4C16, ARHGEF7, PTPRO, CGREF1, PELI1, MOS, CAB39, STIM1,
KRT6A, CGN, IL17RD, AIP, PTPN18, NDEL1, RSRC1, POMT1, MOK, COX7A2L, DYNLT3, CDH16, MRPS18A, UBL3, CTNNA2, STAB2, FBXL5, MRM3, PIAS3, RALB, RAB28, LANCL1, TXNDC16, EXOC3, EXOC4
